# 2-methylbutanoate-CoA ligase activity

Organism: Homo sapiens
Source: Gene Ontology annotations
Aspect: molecular function
Evidence codes: IEA electronic annotation; ISS sequence or structural similarity

Catalysis of the reaction: ATP + 2-methylbutanoate + CoA = AMP + diphosphate + 2-methylbutanoyl-CoA.

Genes annotated directly (1):
- ACSM3 (acyl-CoA synthetase medium chain family member 3): enables, ISS; IEA

Identifier: GO:0043759
Synonyms: branched chain acyl CoA synthetase (ADP-forming) activity; branched chain acyl-CoA synthetase (ADP-forming) activity; branched-chain acyl CoA synthetase (ADP-forming) activity
Parent terms: is a short-chain fatty acid-CoA ligase activity
